Phenotype: mating efficiency: absent
Species: Saccharomyces cerevisiae S288C
Database: Saccharomyces Genome Database phenotype annotations
Description: The proportion of cells within a population that are able to mate.

Genes whose perturbation gives this phenotype (2):
- STE7 (mitogen-activated protein kinase kinase STE7): reduction of function, classical genetics PMID:8131746
- MFA1 (mating pheromone a): reduction of function, classical genetics PMID:16963638; reduction of function, classical genetics, normal pheromone production PMID:16963638
